Pathway: PID_TGFBR_PATHWAY
Species: Rattus norvegicus
Database: MSigDB C2, Enrichment Map gene sets
Note: members projected from human orthologs

Genes (50):
- Smurf1 (SMAD specific E3 ubiquitin protein ligase 1)
- Arrb2 (arrestin, beta 2)
- Tgfb1 (transforming growth factor, beta 1)
- Xiap (X-linked inhibitor of apoptosis)
- Dab2 (DAB adaptor protein 2)
- Tgfbr2 (transforming growth factor, beta receptor 2)
- Sos1 (SOS Ras/Rac guanine nucleotide exchange factor 1)
- Daxx (death-domain associated protein)
- Cav1 (caveolin 1)
- Smad2 (SMAD family member 2)
- Ywhae (tyrosine 3-monooxygenase/tryptophan 5-monooxygenase activation protein, epsilon)
- Rnf111 (ring finger protein 111)
- Ctnnb1 (catenin beta 1)
- Grb2 (growth factor receptor bound protein 2)
- Pdpk1 (3-phosphoinositide dependent protein kinase-1)
- Shc1 (SHC adaptor protein 1)
- Nedd4l (NEDD4 like E3 ubiquitin protein ligase)
- Itch (itchy E3 ubiquitin protein ligase)
- Tgfbr3 (transforming growth factor beta receptor 3)
- Dynlrb1 (dynein light chain roadblock-type 1)
- Rhoa (ras homolog family member A)
- Eif2a (eukaryotic translation initiation factor 2A)
- Tab2 (TGF-beta activated kinase 1/MAP3K7 binding protein 2)
- Bambi (BMP and activin membrane-bound inhibitor)
- Ccn2 (cellular communication network factor 2)
- Wwp1 (WW domain containing E3 ubiquitin protein ligase 1)
- Tgfbr1 (transforming growth factor, beta receptor 1)
- Smad7 (SMAD family member 7)
- Skil (SKI-like proto-oncogene)
- Strap (serine/threonine kinase receptor associated protein)
- Fkbp1a (FKBP prolyl isomerase 1A)
- Sptbn1 (spectrin, beta, non-erythrocytic 1)
- Smad3 (SMAD family member 3)
- Map3k7 (mitogen activated protein kinase kinase kinase 7)
- Ppp1ca (protein phosphatase 1 catalytic subunit alpha)
- Ppp2cb (protein phosphatase 2 catalytic subunit beta)
- Ppp2ca (protein phosphatase 2 catalytic subunit alpha)
- Zfyve16 (zinc finger FYVE-type containing 16)
- Smad4 (SMAD family member 4)
- Camk2a (calcium/calmodulin-dependent protein kinase II alpha)
- Smurf2 (SMAD specific E3 ubiquitin protein ligase 2)
- Axin1 (axin 1)
- Tgfb3 (transforming growth factor, beta 3)
- Tgfb2 (transforming growth factor, beta 2)
- Ppp2r2a (protein phosphatase 2, regulatory subunit B, alpha)
- Dact2 (dishevelled-binding antagonist of beta-catenin 2)
- Pard6a (par-6 family cell polarity regulator alpha)
- Pml (PML nuclear body scaffold)
- Ppp1r15a (protein phosphatase 1, regulatory subunit 15A)
- Zfyve9 (zinc finger FYVE-type containing 9)
